# BIOCARTA_TOB1_PATHWAY

Organism: Rattus norvegicus
Source: MSigDB C2, Enrichment Map gene sets
Note: members projected from human orthologs

Genes (19):
Cd247, Cd28, Cd3d, Cd3e, Cd3g, Ifng, Il2, Il2ra, Il4, Smad3, Smad4, Tgfb1, Tgfb2, Tgfb3, Tgfbr1, Tgfbr2, Tgfbr3, Tob1, Tob2
